Gene list: hsa-miR-634
Species: Homo sapiens
Database: Harmonizome dataset TargetScan Predicted Conserved microRNA Targets
Description: microRNA 634. microRNAs (miRNAs) are short (20-24 nt) non-coding RNAs that are involved in post-transcriptional regulation of gene expression in multicellular organisms by affecting both the stability and translation of mRNAs. miRNAs are transcribed by RNA polymerase II as part of capped and polyadenylated primary transcripts (pri-miRNAs) that can be either protein-coding or non-coding. The primary transcript is cleaved by the Drosha ribonuclease III enzyme to produce an approximately 70-nt stem-loop precursor miRNA (pre-miRNA), which is further cleaved by the cytoplasmic Dicer ribonuclease to generate the mature miRNA and antisense miRNA star (miRNA*) products. The mature miRNA is incorporated into a RNA-induced silencing complex (RISC), which recognizes target mRNAs through imperfect base pairing with the miRNA and most commonly results in translational inhibition or destabilization of the target mRNA. The RefSeq represents the predicted microRNA stem-loop. [provided by RefSeq, Sep 2009] (NCBI Entrez Gene Database, 693219)
Link: http://www.targetscan.org/cgi-bin/targetscan/vert_70/targetscan.cgi?mirg=hsa-miR-634
Set type: microRNA
Association: target gene-microRNA associations predicted using conserved miRNA seed sequences
Measurement: association by computational motif search

Genes (320):
PDCD6IP SREK1IP1 MAP3K2 MSL2 RBM48 TBC1D8 PHACTR1 SCGN ARPC5 DNM1L ARPP21 RGS6 P2RY2 CTNNA2 VAV3 CKMT2 CPEB3 HSDL1 PDIK1L SERPINA5 LY75 ZBTB20 FBXO42 DOK4 ARFGEF3
GOLPH3 RASSF5 EYA4 MSTO1 ANKRD40 BRWD1 JAG1 UBE2G2 YWHAE OAZ1 ATXN7 PPP4R3A MEAF6 SCARB2 MAP3K1 YWHAG NRXN3 CLASP2 COMMD9 IAPP PTCD3 RAB11A GOLGA1 SCNN1B RGS7BP
EPB41L4B MAPK1IP1L DND1 TMEM200B ARPC1B TMEM33 RICTOR KY ZBTB5 MAB21L1 BLOC1S2 YAF2 RRP1B PPP1CC TGFBR1 ZDHHC22 YME1L1 ESYT2 DESI1 CERK EIF4E MLIP ENAH DDX6 ATXN1L
SRSF12 TFEC JCAD IGDCC4 INSR ADRB1 RAB1A ERBB4 KPNA1 MARCKS TBC1D15 SRSF2 UACA USP13 BORCS6 ARGLU1 RASGEF1B MECOM ZCCHC4 YBX3 VASN BCL6B FBXW7 CNOT8 NRAS
KCNMA1 AKAP11 FKBP1A RTN1 FOXP2 ARHGAP42 DDX17 UBE2Q1 RXRA ORC4 NRP1 MORF4L1 AAMP TP63 PPP4R1 GNAL EPB41L1 IL20 ADAM17 EIF4E3 ELAVL2 HNRNPA2B1 TTC19 IL11RA KCNK3
DDX46 RAD51D SAMD4B SLC7A8 MTPN MORF4L2 SRGAP3 HYCC2 UBE2R2 CREBBP JPT1 AP2B1 DNAJA4 SEMA6D ZNF219 XRN1 PTP4A2 FBXO8 GCSH PATL1 PHC1 SLC1A5 MAP2K4 CALM2 VGLL4
OGT SLC7A14 TANC1 HOXA3 TGFBR3 CPEB4 PIM1 MBD1 ENGASE CRISPLD2 TCF21 ATXN7L3B ATG14 PDXK VAMP3 HMGCR GGCT SP3 TSPAN14 OLFML2B MTMR2 RPL15 AKAP12 SERINC1 PSD3
AAR2 PIK3R1 POU2F1 ZC3H6 ERRFI1 GEN1 PTPMT1 LCORL STK35 PURB CANX ATXN7L3 MARCHF9 CXCL9 OTP SMARCD2 ABI1 CNR1 PRKACA AQP5 PTDSS1 PLA2G2F SNX18 CBX6 PITPNB
TRAF5 CAMK2A ATXN7L1 PLEKHG6 BAHD1 ATAD1 SLCO3A1 C15orf32 PCGF3 GRB2 CREBZF IRF2BPL HTT RAPGEF2 CNOT2 TTC28 CCND2 ADGRL3 CCND1 DYRK1A NDRG4 MAPK1 ZNF609 C1orf122 CDK3
ZCCHC14 LMO3 TMEM135 SRSF1 MPDU1 OSBPL3 PIK3AP1 FOXP1 CRISPLD1 CNTNAP1 RGMA TAOK1 RBM24 ARL4C RPS6KA3 CASK DPF2 ALDH1L2 OTUB1 CELF3 PPP1CB UPF3B PIK3CG GAN PCDH1
XXYLT1 TMEM255A PRP4K RAB15 CPEB1 TMEM250 ALDH1A2 TRAM2 NXPH3 CTNS ARMH3 SYNC PIGR PCLO XPNPEP3 KCNJ12 FGFR1 KIAA1549L ACVR1B CAMK2G ZMIZ1 IRS1 LINC03122 GSE1 QKI
CDC42EP2 BEND4 RSU1 MMP24 FAM120C NAV3 CD276 GRAMD4 TAMALIN CACNA2D2 PAQR5 PARD6G PTCH1 SAMD4A BCAM LCOR SERBP1 PDLIM3 C21orf91 SFXN5 MIDN TBC1D20 TCF4 SLC31A1 N4BP1
DVL3 TBC1D24 SLITRK4 ZC3H7B CTDSP2 ANKRD52 RMND5A TNPO1 MAFG DCTN5 COL19A1 RNF41 RAB11FIP4 KMT2D TTYH3 SERINC5 PPARGC1B ARHGAP26 NFATC3 SEPTIN3
